Pathway: ISG15 antiviral mechanism
Species: Rattus norvegicus
Database: Reactome, Enrichment Map gene sets
Identifier: R-RNO-1169408.1
Note: members projected from human orthologs

Genes (28):
- Arih1 (ariadne RBR E3 ubiquitin protein ligase 1)
- Becn1 (beclin 1)
- Eif2ak2 (eukaryotic translation initiation factor 2-alpha kinase 2)
- Eif4a1 (eukaryotic translation initiation factor 4A1)
- Eif4a2 (eukaryotic translation initiation factor 4A2)
- Eif4a3 (eukaryotic translation initiation factor 4A3)
- Eif4e (eukaryotic translation initiation factor 4E)
- Eif4e3 (eukaryotic translation initiation factor 4E family member 3)
- Eif4g1 (eukaryotic translation initiation factor 4 gamma 1)
- Eif4g2 (eukaryotic translation initiation factor 4, gamma 2)
- Eif4g3 (eukaryotic translation initiation factor 4 gamma, 3)
- Flnb (filamin B)
- Ifit1bl (interferon-induced protein with tetratricopeptide repeats 1B-like)
- Irf3 (interferon regulatory factor 3)
- Isg15 (ISG15 ubiquitin-like modifier)
- Jak1 (Janus kinase 1)
- Mapk3 (mitogen activated protein kinase 3)
- Mx2 (MX dynamin like GTPase 2)
- Nedd4 (NEDD4 E3 ubiquitin protein ligase)
- Plcg1 (phospholipase C, gamma 1)
- Ppm1b (protein phosphatase, Mg2+/Mn2+ dependent, 1B)
- Rig1 (RNA sensor RIG-1)
- Stat1 (signal transducer and activator of transcription 1)
- Trim25 (tripartite motif-containing 25)
- Uba7 (ubiquitin-like modifier activating enzyme 7)
- Ube2e1 (ubiquitin-conjugating enzyme E2E 1)
- Ube2l6 (ubiquitin-conjugating enzyme E2L 6)
- Usp18 (ubiquitin specific peptidase 18)
